# Metal ion SLC transporters

Organism: Rattus norvegicus
Source: Reactome, Enrichment Map gene sets
Note: members projected from human orthologs

Genes (19):
Cp, Heph, Slc11a1, Slc11a2, Slc30a1, Slc30a10, Slc30a5, Slc30a8, Slc31a1, Slc39a1, Slc39a14, Slc39a2, Slc39a3, Slc39a4, Slc39a6, Slc39a8, Slc40a1, Slc41a1, Slc41a2

Identifier: R-RNO-425410.1
